Organism: Homo sapiens
Source: miEAA, miRWalk GO mature

microRNAs (20):
- hsa-miR-19b-3p
- hsa-miR-181a-5p
- hsa-miR-21-5p
- hsa-miR-7-5p
- hsa-miR-26b-5p
- hsa-miR-375-3p
- hsa-miR-19a-3p
- hsa-miR-215-5p
- hsa-miR-192-5p
- hsa-miR-302c-3p
- hsa-miR-93-5p
- hsa-miR-93-3p
- hsa-miR-100-5p
- hsa-miR-92a-3p
- hsa-miR-17-5p
- hsa-miR-128-3p
- hsa-miR-130a-3p
- hsa-miR-181c-5p
- hsa-miR-129-5p
- hsa-miR-20a-5p

microRNA set: GO2000279 negative regulation of dna biosynthetic process
